Organism: Homo sapiens
Source: ChEA3 tissue library, cervix
Content: genes co-expressed with the factor in samples of this tissue

Co-expressed genes (300):
RP11-834C11.7, SNX18P3, TULP4, APOA1, HNRNPA1P14, TRIM17, SPDYE2, ZKSCAN2, PLN, VSTM2B, YLPM1, AC006116.20, NUTM2D, NOTCH2NLA, ZBTB45P1, RP11-477J21.2, ANKRD18A, RPL7L1P1, MLYCD, RP11-146D12.6, RP11-327I22.3, RP11-459O16.7, USP31, NPNT, OVCH2,
SPDYE6, DRC11, GPR162, POLR1HASP, ZFPM2, HOMER2, ULK4P1, ST13P10, BEAN1, NPPA, SPDYE1, GUSBP8, NBPF3, GSTM2, CERS6, FAM91A1, NUTM2B, HCG9P5, RP11-458D21.5, RP11-157L3.6, HLA-J, CCDC148, RPL23AP1, AMZ1, SCG3,
PTPRQ, YPEL4, RP11-274B21.2, SYNE3, NBPF12, NBPF1, EIF4BP5, RP11-384K6.6, HEATR4, SMAD1, SPDYE5, EIF4ENIF1, DNMBP, CYP4A11, PLGLB1, ULK4P2, BPIFB9P, FAM231D, LRRC37B, RP4-758J24.4, TTBK2, ZNF571, ZC3H10, BMS1P1, HNRNPCP7,
RP11-588H23.5, RP11-170N16.2, RP11-353N4.5, RP11-346J10.2, SLC71A3P, AC068279.3, NPM1P43, HNRNPA1P76, RP11-1277A3.2, ZNF518A, BMS1P2, CCDC150P1, MT1P3, ZNF813, ENPP7P4, GANC, GRIP2, LRRC37BP1, GUSBP2, GFOD3P, RP5-1173I20.1, SLC9A7, GJA9, GASK1A, NUTM2E,
ENO4, NFATC3, RP11-174O3.3, SLC13A4, SUGT1P3, ZFAT, TAOK1, CSNK1G1, VIPR1, XKR5, NUTM2A, AC092835.2, THBS3, LINC01347, AGAP5, KRT18P57, KDM4A, SLC5A8, RP11-701H24.9, MRPS6P2, CCNG2P1, RP11-572F4.1, PDZK1, LRRC38, GPAA1P2,
PTCHD3P2, ZNF337, TEX9, MYOM3, ZNF827, LCOR, PARG, TMEM260, GTF2IP7, PARGP1, IRF5P1, TPTEP1, LINC00680, MYADM, RHOBTB2, PAX8, NCBP3, CCL27, RPL23AP52, RP4-631H13.6, INSL6, RP11-50E11.2, ZBTB32, FRY, SPECC1L,
FAM153B, RPL23AP34, AGAP9, NAV1, SH3BP5, CCDC171, LINC00328-2P, HNRNPA3P7, RP11-271K11.5, LMLN, NKD1, EPC1, IGFL4, ANKRD6, CASP8AP2, RP11-252A24.2, HSPA12A, RP11-457D20.2, PRSS3, RP11-146B14.1, UPP2, SHMT1P1, SDHAP1, FAM86HP, GAN,
GUSBP6, NAV3, RP11-119D9.4, NLRP3P1, RP11-83J16.3, KRT8P4, MALL, PCBP3, SPDYE3, CLMN, COCH, RP11-392E22.9, FOXA2, HLA-L, IL17RA, MOSMO, PTPN14, DNM1P51, TIRAP, AC027612.6, RP11-697N18.3, TUBBP5, KIF25, STRIP1, TTC39A,
BMS1P4, GJB4, SLC5A1, STX17, THSD1, DCTN5, ANKRD20A5P, LRRC37A17P, CSNK1A1P1, IVL, SPDYE21, SLC25A51, SPTLC1P1, RP5-1021I20.4, ETNK2, RP11-74D7.1, RP11-726G1.1, SLC47A1, RP11-495P10.10, PDPR, ZNF19, PDZK1P1, PTPRT, NANOGP5, AP000925.2,
AGAP4, AKAP13, RP1-228P16.7, ZFP92, C1QTNF9, IGSF5, SEPTIN7P1, MPRIP, PAQR7, CSPG4P11, GOLGA7B, ZNF718, ADAM20, EDDM3CP, ANO1, CSNK2A3, RP11-496H1.1, LRRC37A3, THTPA, EHHADH, CCDC180, H2BP2, RPSAP41, AMMECR1L, FBXW8,
ZNF525, SYNJ2BP, FHL1, OFD1P17, HNRNPA1P68, FLG, R3HDM2, RP3-472M2.2, CROCCP3, RTL1, MAL2, BLID, MYO1H, RP13-726E6.2, HNRNPA1P62, TUBA3D, KCNJ13, NKAPP1, RP11-686G8.1, MUC12, MTCO1P46, RP1-283E3.4, RP11-15B24.5, BP-2171C21.2, TTC6,
ACKR5, CBX3P5, VASH1, AC098826.5, FGF11, TUNAR, WDR70, RFX4, ARL5AP2, FUT4, ZNF629, EEF1DP7, CSPG4P12, PCGF3, RP11-504P24.3, GRPR, ZBTB16, RP11-568K15.1, RP11-114M1.3, CYP4A22, PFN1P10, SYT16, TPM1, SCEL, RP11-1223D19.2

Transcription factor: ZNF462 (zinc finger protein 462)
